Organism: Homo sapiens
Source: Enrichr library DisGeNET
Set type: genes associated with a disease
Resource: https://www.disgenet.org

Genes (13):
- ABR (ABR activator of RhoGEF and GTPase)
- CD200 (CD200 molecule)
- DCX (doublecortin)
- DPH1 (diphthamide biosynthesis 1)
- ESPL1 (extra spindle pole bodies like 1, separase)
- HIC1 (HIC ZBTB transcriptional repressor 1)
- MNT (MAX network transcriptional repressor)
- NDEL1 (nudE neurodevelopment protein 1 like 1)
- PAFAH1B1 (platelet activating factor acetylhydrolase 1b regulatory subunit 1)
- RN7SL263P (RNA, 7SL, cytoplasmic 263, pseudogene)
- SF3B1 (splicing factor 3b subunit 1)
- TP53 (tumor protein p53)
- YWHAE (tyrosine 3-monooxygenase/tryptophan 5-monooxygenase activation protein epsilon)

Gene list: Miller Dieker syndrome
